# decreased body size (part 3 of 3)

Organism: Mus musculus
Source: Mouse Genome Informatics, Mammalian Phenotype annotations of single-gene genotypes
Further genes annotated only to more specific terms: 1569

smaller than average body weight, height and/or length of an organism compared to controls

Genes whose perturbation gives this phenotype, continued:
- Pappa2: Pappa2<tm1.1Jkcs>/Pappa2<tm1.1Jkcs> PMID:23457539
- Parp6: Parp6<em1Msco>/Parp6<em1Msco> PMID:34067418
- Patz1: Patz1<tm1.1Welm>/Patz1<tm1.1Welm> PMID:20383150; Patz1<tm1Pchi>/Patz1<tm1Pchi> PMID:22886576
- Pax1: Pax1<tm2.1Tlu>/Pax1<tm2.1Tlu> PMID:23377878
- Pax3: Pax3<Sp-5H>/Pax3<Sp-5H>; Pax3<Sp-6H>/Pax3<Sp-6H>
- Pax4: Pax4<tm1(cre/ERT2)Sosa>/Pax4<tm1(cre/ERT2)Sosa> PMID:18058910
- Pax5: Pax5<tm1Mbu>/Pax5<tm1Mbu> PMID:8790871
- Pax6: Pax6<Sey>/Pax6<+>; Pax6<Sey-Dey>/Pax6<+> PMID:103464; Pax6<Sey-H>/Pax6<+> PMID:3794606
- Pax7: Pax7<tm1.1(rtTA)Sjl>/Pax7<tm1.1(rtTA)Sjl> PMID:22869749
- Pax9: Pax9<tm1Hpt>/Pax9<tm1Rbal> PMID:16236760
- Pbx1: Pbx1<tm1Mlc>/Pbx1<+> PMID:11468159
- Pcbp4: Pcbp4<Gt(D136D11)Wrst>/Pcbp4<Gt(D136D11)Wrst> PMID:26915821
- Pcdh10: Pcdh10<tm1Lex>/Pcdh10<tm1Lex> PMID:17721516
- Pcdh15: Pcdh15<av-6J>/Pcdh15<av-6J> PMID:16887306
- Pck1: Pck1<tm1.2Mgn>/Pck1<tm1.2Mgn> PMID:10938127
- Pclo: Pclo<tm3.2Sud>/Pclo<tm3.2Sud> PMID:20332206
- Pcsk1: Pcsk1<em2Irli>/Pcsk1<em2Irli> PMID:35245347
- Pdcd6ip (programmed cell death 6 interacting protein): Pdcd6ip<tm1.2Adz>/Pdcd6ip<tm1.2Adz> PMID:27336173
- Pdgfa (platelet derived growth factor, alpha): Pdgfa<tm1Cbet>/Pdgfa<tm1Cbet> PMID:8681381
- Pdgfra: Pdgfra<tm5Sor>/Pdgfra<tm5Sor> PMID:11782318
- Pdgfrb: Pdgfrb<tm1Sor>/Pdgfrb<tm5Sor> PMID:11239463
- Pdia6: Pdia6<em1Btlr>/Pdia6<m1Btlr> PMID:31985756
- Pdpk1: Pdpk1<tm1Mlw>/Pdpk1<tm1Mlw> PMID:12110585; Pdpk1<tm1Mlw>/Pdpk1<tm1.2Mlw> PMID:12110585
- pdw: pdw/pdw
- Pdx1: Pdx1<tm1Ted>/Pdx1<tm1Ted> PMID:7935793
- Pedm15: Pedm15/Pedm15<+>
- Pedm41: Pedm41/Pedm41<+>
- Pepd: Pepd<dal>/Pepd<dal> PMID:18821597
- Percc1: Percc1<tm1.1Lap>/Percc1<tm1.1Lap> PMID:31217582
- Pex1: Pex1<tm1.1Hrw>/Pex1<tm1.1Hrw> PMID:31207289
- Pex10 (peroxisomal biogenesis factor 10): Pex10<m1Nisw>/Pex10<m1Nisw> PMID:25176044
- Pex11b: Pex11b<tm1Sjg>/Pex11b<tm1Sjg> PMID:12024045
- Pex7: Pex7<tm1Nbra>/Pex7<tm1Nbra> PMID:20060764
- Pgam5: Pgam5<tm1d(EUCOMM)Wtsi>/Pgam5<tm1d(EUCOMM)Wtsi> PMID:26582950
- Phb1: Phb1<tm1Bwo>/Phb1<tm1Bwo> PMID:21209023
- Phc1: Phc1<tm1Os>/Phc1<tm1Os> PMID:9367423
- Phex: Phex<Hyp-Duk>/Y PMID:18289812; Phex<Pug>/Phex<+> PMID:17710565; Phex<Pug>/Y PMID:17710565; 2 more
- Phf20: Phf20<Gt(XN131)Byg>/Phf20<Gt(XN131)Byg> PMID:22072714
- Phf6: Phf6<tm1.2Avo>/Y PMID:32994169; Phf6<tm1.2Avo>/Phf6<tm1.2Avo> PMID:32994169
- Phip: Phip<Gt(RRJ571)Byg>/Phip<Gt(RRJ571)Byg> PMID:20816727
- Phospho1: Phospho1<m1Jlm>/Phospho1<m1Jlm> PMID:20684022
- Pias1: Pias1<tm1Kes>/Pias1<tm1Kes> PMID:15311277
- Picalm: Picalm<fit1-764SB>/Picalm<fit1-764SB>; Picalm<fit1-494SB>/Picalm<fit1-494SB>; Picalm<fit1-4397SB>/Picalm<fit1-4397SB>; 3 more
- Pigv (phosphatidylinositol glycan anchor biosynthesis, class V): Pigv<b2b2859Clo>/Pigv<b2b2859Clo>
- Pik3c2a: Pik3c2a<Gt(OST288105)Lex>/Pik3c2a<Gt(OST288105)Lex> PMID:20974805
- Pik3r1: Pik3r1<tm1.1Geno>/Pik3r1<+> PMID:26974159
- Pitx2: Pitx2<tm1Sac>/Pitx2<+> PMID:10498698; Pitx2<tm2Sac>/Pitx2<+> PMID:10498698
- Pitx3: Pitx3<ak>/Pitx3<ak> PMID:4970465
- Pkd1: Pkd1<tm1Hung>/Pkd1<tm1Hung> PMID:16400024
- Pla1a: Pla1a<em1Appsc>/Pla1a<em1Appsc> PMID:35955693
- Plcb1: Plcb1<tm1Hssh>/Plcb1<tm1Hssh> PMID:9305844
- Plcb4: Plcb4<tm1Hssh>/Plcb4<tm1Hssh> PMID:9305844
- Plcd1: Plcd1<tm1Tta>/Plcd1<tm1Tta> PMID:12805213
- Pld4: Pld4<thss>/Pld4<thss>; Pld4<mpc96H>/Pld4<mpc96H> PMID:27534441
- ple: ple/ple PMID:2744761
- Plk2: Plk2<tm1Rle>/Plk2<tm1Rle> PMID:12972611
- Plxna2: Plxna2<nmf454>/Plxna2<nmf454> PMID:18327254
- Pmm2: Pmm2<tm1.1Jins>/Pmm2<tm2.1Jins> PMID:27053713
- Pmp22 (peripheral myelin protein 22): Pmp22<Tr>/Pmp22<+> PMID:24539699
- Pogz: Pogz<em1Tnkw>/Pogz<+> PMID:32103003
- Polb: Polb<tm1.1Jbsw>/Polb<tm1.1Jbsw> PMID:22493258
- Poldip2 (polymerase (DNA-directed), delta interacting protein 2): Poldip2<Gt(IST12080D9)Tigm>/Poldip2<Gt(IST12080D9)Tigm> PMID:23825363
- Pomgnt1: Pomgnt1<Gt(OST179231)Lex>/Pomgnt1<Gt(OST179231)Lex> PMID:16458488; Pomgnt1<tm1Stk>/Pomgnt1<tm1Stk> PMID:19114101
- Postn: Postn<tm1Sjc>/Postn<tm1Sjc> PMID:16314533
- Pot1b: Pot1b<tm1.1Schg>/Pot1b<tm1.1Schg> PMID:18936156
- Pou1f1: Pou1f1<dw>/Pou1f1<dw> PMID:16556738
- Pou3f1: Pou3f1<tm1Mejr>/Pou3f1<tm1Mejr> PMID:8662541
- Pou3f2: Pou3f2<tm1Rsd>/Pou3f2<tm1Rsd> PMID:8543156
- Pou4f3: Pou4f3<tm1Xia>/Pou4f3<tm1Xia> PMID:9256502; Pou4f3<ddl>/Pou4f3<ddl>
- Ppard (peroxisome proliferator activator receptor delta): Ppard<tm1Jps>/Ppard<tm1Jps> PMID:10866668
- Ppib: Ppib<tm1.1Rjb>/Ppib<tm1.1Rjb> PMID:19997487
- Ppm1d: Ppm1d<tm1Lad>/Ppm1d<tm1Lad> PMID:11809801
- Ppp2r5c: Ppp2r5c<Gt(XP0444)Wtsi>/Ppp2r5c<Gt(XP0444)Wtsi> PMID:24425002
- Prepl: Prepl<tm1.2Sagh>/Prepl<tm1.2Sagh> PMID:24586561
- Prickle1: Prickle1<tm1.2Asw>/Prickle1<tm1.2Asw> PMID:25190059
- Prkce: Prkce<tm1Bsca>/Prkce<tm1Bsca> PMID:11696589
- Prkn: Prkn<tm1Shn>/Prkn<tm1Shn> PMID:23152496
- Prkra: Prkra<tm1Gcs>/Prkra<tm1Gcs> PMID:16571658; Prkra<lear>/Prkra<lear>; Prkra<lear-3J>/Prkra<lear-3J>; 1 more
- Prop1: Prop1<df>/Prop1<df> PMID:16556738
- Prrx1: Prrx1<tm1Jfm>/Prrx1<tm1Jfm> PMID:15117820
- Prss3b: Prss3b<tm1.1Satom>/Prss3b<tm1.1Satom> PMID:30487519
- Psap: Psap<tm1Suz>/Psap<tm1Suz> PMID:8776585
- Psen1: Psen1<tm2Psgh>/Psen1<tm2Psgh> PMID:11804702
- Psma5: Psma5<m1Btlr>/Psma5<m1Btlr> PMID:34142127
- Psmb10: Psmb10<Tub6>/Psmb10<Tub6> PMID:29654304
- Psmd11: Psmd11<tm1.2Qit>/Psmd11<+> PMID:33517884
- psrt: psrt<1R>/psrt<1R> PMID:11792855; psrt<2R>/psrt<2R> PMID:11792855
- Pt: Pt/Pt
- Pten: Pten<tm1Engc>/Pten<tm1Engc> PMID:24470394
- Pthlh: Pthlh<tm2Ack>/Pthlh<tm2Ack> PMID:19091948
- Ptk2: Ptk2<tm1Itl>/Ptk2<+> PMID:20442405
- Ptp4a2: Ptp4a2<Gt(AQ0673)Wtsi>/Ptp4a2<Gt(AQ0673)Wtsi> PMID:24371141
- Ptpn11: Ptpn11<tm4.2Bgn>/Ptpn11<+> PMID:21339643
- Ptpn2: Ptpn2<tm1Mtr>/Ptpn2<tm1Mtr> PMID:22590589; Ptpn2<tm2.1Ttig>/Ptpn2<tm2.1Ttig> PMID:22590589
- Ptpn6: Ptpn6<me-v>/Ptpn6<me-v> PMID:16860389; Ptpn6<m2Btlr>/Ptpn6<m2Btlr>; Ptpn6<me>/Ptpn6<me> PMID:664185
- Ptpn9: Ptpn9<tm1Dny>/Ptpn9<tm1Dny> PMID:16330817
- qvyr: qvyr/qvyr
- Raf1: Raf1<tm1.1Bgn>/Raf1<+> PMID:21339642
- Rag2: Rag2<tm1Fwa>/Rag2<tm1Fwa> PMID:1547487
- Ranbp9: Ranbp9<Gt(RHA056)Byg>/Ranbp9<Gt(RHA056)Byg> PMID:21561988; Ranbp9<tm1.1Wyan>/Ranbp9<tm1.1Wyan> PMID:25474150
- Rap1b: Rap1b<tm1Gwht>/Rap1b<tm1Gwht> PMID:15696195
- Rax: Rax<tm1.1(rTA,tetO-cre)Lan>/? PMID:23209739
- Rbl1: Rbl1<tm1Mru>/Rbl1<tm1Mru> PMID:9819431; Rbl1<tm1Mru>/Rbl1<tm1Mru> PMID:16271529
- Rbm47: Rbm47<Gt(D027B04)Wrst>/Rbm47<Gt(D027B04)Wrst> PMID:24916387
- Rc3h2: Rc3h2<tm1a(KOMP)Wtsi>/Rc3h2<tm1a(KOMP)Wtsi> PMID:23583643
- Rcan2: Rcan2<tm1Ypt>/Rcan2<tm1Ypt> PMID:21298050
- Rce1: Rce1<tm1Kim>/Rce1<tm1Kim> PMID:10085069
- Recql4 (RecQ protein-like 4): Recql4<tm1Abe>/Recql4<tm1Abe> PMID:12915449
- Rela: Rela<tm2.1Gho>/Rela<tm2.1Gho> PMID:20713516
- Relb: Relb<Tg(H2-K1/GH1)106Bri>/Relb<Tg(H2-K1/GH1)106Bri> PMID:1443055; Relb<shep>/Relb<shep>
- Reln (reelin): Reln<rl>/Reln<rl> PMID:24539699; Reln<rl-4J>/Reln<rl-4J>; Reln<rl-Alb>/Reln<rl-Alb> PMID:1557392; 1 more
- Rere: Rere<eyes3>/Rere<eyes3>
- Rfx2: Rfx2<tm1Hncs>/Rfx2<tm1Hncs> PMID:26853561
- Rgs10: Rgs10<tm1Ypl>/Rgs10<tm1Ypl> PMID:17626792
- Rgs7: Rgs7<tm1Cjch>/Rgs7<tm1Cjch> PMID:22371490
- Rgsc597: Rgsc597/Rgsc597<+>
- Rgsc654: Rgsc654/Rgsc654<+>
- Rgsc967: Rgsc967/Rgsc967<+>
- rh: rh/rh PMID:4837306
- Rhob: Rhob<tm1Gcp>/Rhob<tm1Gcp> PMID:14597666
- Rims2: Rims2<tm1.1Schc>/Rims2<tm1.1Schc> PMID:17124501; Rims2<tm1Sse>/Rims2<tm1Sse> PMID:20674857
- Rlf: Rlf<MommeD8>/Rlf<MommeD8> PMID:19099580
- Rln1: Rln1<tm1Wint>/Rln1<tm1Wint> PMID:12861045
- Rln3: Rln3<tm1Lex>/Rln3<tm1Lex> PMID:19416196
- Rnf8: Rnf8<Gt(RRR260)Byg>/Rnf8<Gt(RRR260)Byg> PMID:20385750; Rnf8<Gt(AS0574)Wtsi>/Rnf8<Gt(AS0574)Wtsi> PMID:20385750; Rnf8<Gt(AS0574)Wtsi>/Rnf8<+> PMID:20385750
- Rock2: Rock2<tm1Sna>/Rock2<tm1Sna> PMID:12832488; Rock2<Gt(OST440776)Lex>/Rock2<Gt(OST440776)Lex> PMID:19456252
- Ror2: Ror2<tm1Anec>/Ror2<tm1Anec> PMID:18353862
- Rora: Rora<sg>/Rora<sg> PMID:13912552; Rora<sg-3J>/Rora<sg-3J>
- Rorb: Rorb<tm1Mba>/Rorb<tm1Mba> PMID:9670004
- Rpl38: Rpl38<Rbt>/Rpl38<+> PMID:8995757; Rpl38<Ts>/Rpl38<+>
- Rps21: Rps21<em1Utr>/Rps21<+> PMID:33949947
- Rps27l: Rps27l<Gt(IST11658B7)Tigm>/Rps27l<Gt(IST11658B7)Tigm> PMID:25144937
- Rps6ka3: Rps6ka3<tm1Ljg>/Y PMID:11113183
- Rps6kb1: Rps6kb1<tm1Gtho>/Rps6kb1<tm1Gtho> PMID:15060135; Rps6kb1<tm1Nte>/Rps6kb1<tm1Nte> PMID:19794149
- Rps7: Rps7<Mtu>/Rps7<+> PMID:23382688
- Rreb1: Rreb1<em1Rtpl>/Rreb1<+> PMID:32938917
- Runx1: Runx1<tm3(Runx3)Toku>/Runx1<tm3(Runx3)Toku> PMID:15713794; Runx1<tm1Yg>/Runx1<tm1Yg> PMID:17626615
- Runx2: Runx2<tm1Mjo>/Runx2<tm1Mjo> PMID:9182764
- Runx3: Runx3<tm1Yg>/Runx3<tm1Yg> PMID:12093746; Runx3<tm1Yg>/Runx3<tm1Yg> PMID:25605327
- Sack1h: Fam83h<tm1.1Jpsi>/Fam83h<tm1.1Jpsi> PMID:26788537
- Safb: Safb<tm1So>/Safb<tm1So> PMID:15798188
- Satb1: Satb1<tm1Kos>/Satb1<tm1Kos> PMID:10716941
- Sbf1: Sbf1<em1Frobi>/Sbf1<em1Frobi> PMID:34718573
- sbse: sbse/sbse
- sc: sc/sc
- Scap: Scap<Tg(Tyr)2391B-1bOve>/Scap<Tg(Tyr)2391B-1bOve>
- Scd2: Scd2<tm1Myz>/Scd2<tm1Myz> PMID:16118274
- Scg5: Scg5<tm1Led>/Scg5<tm1Led> PMID:10089884
- Scn3a: Scn3a<Gt(OST52130)Lex>/Scn3a<Gt(OST52130)Lex>
- Scn8a: Scn8a<4J>/Scn8a<4J>; Scn8a<8J>/Scn8a<8J> PMID:19254928; Scn8a<m10J>/Scn8a<m10J>; 1 more
- Scn9a: Scn9a<tm1Dgen>/Scn9a<tm1Dgen> PMID:25188265
- Scr: Scr/Scr
- scrny: scrny/scrny
- Scube2: Scube2<tm1.1Rbya>/Scube2<tm1.1Rbya> PMID:25639508
- Scube3: Scube3<m1Mhda>/Scube3<m1Mhda> PMID:27815347
- Scyl1: Scyl1<mdf>/Scyl1<mdf>
- Sec61a1: Sec61a1<m1Gek>/Sec61a1<m1Gek> PMID:19934005
- Segd: Segd/Segd<+>
- Sema3a: Sema3a<tm1.1Tyag>/Sema3a<tm1.1Tyag> PMID:9331345; Sema3a<tm1Mcf>/Sema3a<tm1Mcf> PMID:8849723
- Sema3f: Sema3f<tm1.2Ddg>/Sema3f<tm1.2Ddg> PMID:12890759
- Serpini2 (serine (or cysteine) peptidase inhibitor, clade I, member 2): Serpini2<pq>/Serpini2<pq> PMID:16184191
- sevr: sevr/sevr
- Sf3b4: Sf3b4<em1Mce>/Sf3b4<+> PMID:31900962
- Sgce: Sgce<Gt(148G1)Cmhd>/Sgce<+> PMID:27890709
- Sgpp1: Sgpp1<tm1(KOMP)Vlcg>/Sgpp1<tm1(KOMP)Vlcg> PMID:23637227
- Sgta: Sgta<tm1.1Drmcr>/Sgta<tm1.1Drmcr> PMID:27358191
- Sh2b1: Sh2b1<tm1Lr>/Sh2b1<tm1Lr> PMID:15314154
- Sh3pxd2b: Sh3pxd2b<nee>/Sh3pxd2b<nee> PMID:19669234; Sh3pxd2b<Gt(GST_1527_E5)Lex>/Sh3pxd2b<Gt(GST_1527_E5)Lex> PMID:20137777; Sh3pxd2b<tm1.1Arte>/Sh3pxd2b<tm1.1Arte> PMID:27711054
- Shby: Shby/Shby<+>; Shby/Shby; Shby<2H>/Shby<2H>
- Shsm: Shsm/Shsm<+>
- Sic: Sic/Sic<+> PMID:10932191
- Sidt2: Sidt2<tm1.1Hzha>/Sidt2<tm1.1Hzha> PMID:23776622
- Sik3: Sik3<tm1Htake>/Sik3<tm1Htake> PMID:22318228
- sims: sims/sims
- Sirt1: Sirt1<tm1Fwa>/Sirt1<tm1Fwa> PMID:12960381; Sirt1<tm1Mcby>/Sirt1<tm1Mcby> PMID:18987333; Sirt1<tm1Mcby>/Sirt1<tm1Mcby> PMID:17877786; 3 more
- Sirt6: Sirt6<tm1Fwa>/Sirt6<tm1Fwa> PMID:16439206; Sirt6<tm2.1Cxd>/Sirt6<tm2.1Cxd> PMID:20847051; Sirt6<tm2.2Cxd>/Sirt6<tm2.2Cxd> PMID:20847051
- Six1: Six1<Cwe>/Six1<Cwe> PMID:19389353
- skax4: skax4/skax4 PMID:12955145
- skc18: skc18/skc18 PMID:12955145
- Skor2 (SKI family transcriptional corepressor 2): Skor2<Tn(sb-Tyr)1799B.CA7BOve>/Skor2<Tn(sb-Tyr)1799B.CA7BOve>; Skor2<Tn(sb-Tyr)1799B.CA7Ove>/Skor2<Tn(sb-Tyr)1799B.CA7Ove> PMID:21937600; Skor2<Tn(sb-Tyr)1799B.CA3Ove>/Skor2<Tn(sb-Tyr)1799B.CA3Ove> PMID:21937600
- skp: skp/skp
- Slc12a2: Slc12a2<tm1Ges>/Slc12a2<tm1Ges> PMID:10480906; Slc12a2<tm1Bhk>/Slc12a2<tm1Bhk> PMID:10683373; Slc12a2<tm2Bhk>/Slc12a2<tm2Bhk> PMID:10683373
- Slc12a5: Slc12a5<tm1Dlp>/Slc12a5<tm1Dlp> PMID:12000122
- Slc13a1: Slc13a1<tm1Mark>/Slc13a1<tm1Mark> PMID:14578452
- Slc17a5: Slc17a5<tm1Lex>/Slc17a5<tm1Lex>; Slc17a5<tm1Lex>/Slc17a5<tm1Lex> PMID:20007460
- Slc17a7: Slc17a7<tm1Lex>/Slc17a7<tm1Lex>
- Slc18a2: Slc18a2<tm1Edw>/Slc18a2<tm1Edw> PMID:9427250
- Slc30a10: Slc30a10<tm1.1Sommu>/Slc30a10<tm1.1Sommu> PMID:28461334
- Slc30a5: Slc30a5<tm1Ynak>/Slc30a5<tm1Ynak> PMID:12095919
- Slc34a1: Slc34a1<tm1Hten>/Slc34a1<tm1Hten> PMID:9560283
- Slc35a3 (solute carrier family 35 (UDP-N-acetylglucosamine (UDP-GlcNAc) transporter), member 3): Slc35a3<em1Tfric>/Slc35a3<em1Tfric> PMID:37053259
- Slc38a3: Slc38a3<m1Ingm>/Slc38a3<m1Ingm> PMID:26490457
- Slc39a14: Slc39a14<tm1Thir>/Slc39a14<tm1Thir> PMID:21445361
- Slc39a4: Slc39a4<tm1Gka>/Slc39a4<+> PMID:17483098
- Slc44a2 (solute carrier family 44, member 2): Slc44a2<tm1.2Tec>/Slc44a2<tm1.2Tec> PMID:26463873
- Slc45a2: Slc45a2<uw-bls>/Slc45a2<uw-bls>
- Slc4a1: Slc4a1<tm1Ahc>/Slc4a1<tm1Ahc> PMID:8841202; Slc4a1<tm1Llp>/Slc4a1<tm1Llp> PMID:17056673
- Slc4a4: Slc4a4<tm1.1Slin>/Slc4a4<tm1.1Slin> PMID:21228764
- Slc5a3: Slc5a3<tm1Skc>/Slc5a3<tm1Skc> PMID:16174787
- Slc6a19: Slc6a19<tm1Dgen>/Slc6a19<tm1Dgen> PMID:21636576
- Slc6a3: Slc6a3<tm1Mca>/Slc6a3<tm1Mca> PMID:12617953
- Slc6a5 (solute carrier family 6 (neurotransmitter transporter, glycine), member 5): Slc6a5<trsl>/Slc6a5<trsl>
- Slc7a1: Slc7a1<tm1Rbmn>/Slc7a1<tm1Rbmn> PMID:9106662
- Slc7a10: Slc7a10<tm1Dgen>/Slc7a10<tm1Dgen> PMID:16026768
- Slc9a1: Slc9a1<swe>/Slc9a1<swe> PMID:9335342
- Slx4: Slx4<tm1a(EUCOMM)Wtsi>/Slx4<tm1a(EUCOMM)Wtsi> PMID:21240276
- SMA010: SMA010/SMA010 PMID:22527485
- Smad3: Smad3<tm1Cxd>/Smad3<tm1Cxd> PMID:10064594; Smad3<tm1Par>/Smad3<tm1Par> PMID:9753318; Smad3<tm1Xfw>/Smad3<tm1Xfw> PMID:10082515; 1 more
- Smad7 (SMAD family member 7): Smad7<tm1.1Shou>/Smad7<tm1.1Shou> PMID:18952608
- Smarcad1: Smarcad1<tm1Gos>/Smarcad1<tm1Gos> PMID:10415348
- smas: smas/smas
- smc: smc/smc
- Smc6: Smc6<tm1Arln>/Smc6<tm1Arln> PMID:23518413
- Smn1: Smn1<tm1Msd>/Smn1<tm1Rako> PMID:19497369; Smn1<tm5(Smn1/SMN2)Mrph>/Smn1<tm5(Smn1/SMN2)Mrph> PMID:22802075
- Smndc1: Smndc1<em1Rkbr>/Smndc1<em1Rkbr> PMID:39150991; Smndc1<em2Rkbr>/Smndc1<em2Rkbr> PMID:39150991
- Smoc1: Smoc1<Tn(sb-lacZ,GFP)IR3.PV384Jtak>/Smoc1<Tn(sb-lacZ,GFP)IR3.PV384Jtak> PMID:21194678; Smoc1<tm1a(EUCOMM)Wtsi>/Smoc1<tm1a(EUCOMM)Wtsi> PMID:21750680
- Smpd3: Smpd3<fro>/Smpd3<fro> PMID:16025116
- smsz: smsz/smsz
- Snai2: Snai2<tm1Grid>/Snai2<tm1Grid> PMID:9659933; Snai2<tm2Grid>/Snai2<tm2Grid> PMID:9659933
- Snap25 (synaptosomal-associated protein 25): Snap25<tm1Bark>/Snap25<tm1Bark> PMID:19043548
- Snrpn: Snrpn<tm2Cbr>/Snrpn<+> PMID:15459179
- Snx10: Snx10<em1Ael>/Snx10<em1Ael> PMID:32278070; Snx10<em2Ael>/Snx10<em2Ael> PMID:32278070
- Snx5: Snx5<Gt(XA155)Byg>/Snx5<Gt(XA155)Byg> PMID:23526992
- Socs1: Socs1<tm1Kish>/Socs1<tm1Kish> PMID:11371356
- Sod2: Sod2<tm1Leb>/Sod2<tm1Leb> PMID:8790408; Sod2<tm1(tetO-Sod2)Evbo>/Sod2<tm1(tetO-Sod2)Evbo> PMID:19293248
- Sos1 (SOS Ras/Rac guanine nucleotide exchange factor 1): Sos1<tm1.2Rak>/Sos1<tm1.2Rak> PMID:21041952; Sos1<tm1.2Rak>/Sos1<+> PMID:21041952
- Sox18: Sox18<Ra-Op>/Sox18<+>; Sox18<Ra-J>/Sox18<Ra-J>
- Sox2: Sox2<tm2Skn>/Sox2<tm3Skn> PMID:15240551; Sox2<tm1Rlb>/Sox2<+> PMID:16932809; Sox2<tm3(TK)Hoch>/Sox2<+> PMID:21982232
- Sox6: Sox6<tm1Vlf>/Sox6<tm1Vlf> PMID:11702786
- Sp1: Sp1<tm1Phi>/Sp1<+> PMID:17584888
- Sp3: Sp3<tm1Sus>/Sp3<+> PMID:17584888
- Sp4: Sp4<tm1Ssp>/Sp4<tm1Ssp> PMID:8660867; Sp4<tm1Krc>/Sp4<tm1Krc> PMID:11007485; Sp4<tm2.1Krc>/Sp4<tm2.1Krc> PMID:16430881
- Sp6: Sp6<tm1Yoya>/Sp6<tm1Yoya> PMID:18156176
- Spag6l: Spag6l<tm1Jfs>/Spag6l<tm1Jfs> PMID:12167721
- Spi1: Spi1<tm1Rpd>/Spi1<tm1Rpd> PMID:17588474
- Sprtn: Sprtn<tm1Yjm>/Sprtn<tm1Yjm> PMID:25501849
- Spry2 (sprouty RTK signaling antagonist 2): Spry2<tm1.1Mrt>/Spry2<tm1.1Mrt> PMID:15809037; Spry2<tm1Ayos>/Spry2<tm1Ayos> PMID:15937482
- Spta1: Spta1<ihj>/Spta1<ihj>; Spta1<sph-ha>/Spta1<sph-ha> PMID:6763106; Spta1<sph>/Spta1<sph> PMID:6763106
- Sptb: Sptb<ja>/Sptb<ja> PMID:6763106
- Sptbn4 (spectrin beta, non-erythrocytic 4): Sptbn4<qv-lnd>/Sptbn4<qv-lnd> PMID:1634998
- Src: Src<tm1Sor>/Src<tm1Sor> PMID:1997203; Src<inl>/Src<inl> PMID:26464974
- Srrm3: Srrm3<Gt(IST12726F8)Tigm>/Srrm3<Gt(IST12726F8)Tigm> PMID:30995482
- Ss18l1: Ss18l1<tm1Ghsh>/Ss18l1<tm1Ghsh> PMID:14716005; Ss18l1<em1Zqi>/Ss18l1<em1Zqi> PMID:30976389
- ssl: ssl/ssl
- Stard13: Stard13<tm1Ioln>/Stard13<tm1Ioln> PMID:19668331
- Stat1: Stat1<tm1Dlv>/Stat1<tm1Dlv> PMID:8608598
- Stat3: Stat3<tm1Dnl>/Stat3<tm1Dlv> PMID:14673173
- Stim1: Stim1<tm1.1Pg>/Stim1<+> PMID:31666234
- Stk36: Stk36<tm1Fjs>/Stk36<tm1Fjs> PMID:16055717
- Stra6: Stra6<tm1Jvli>/Stra6<tm1Jvli> PMID:24852372
- Strada: Strada<em1Pbcr>/Strada<em1Pbcr> PMID:32457579
- Strx2: Strx2/Strx2<+>
- Stx1b: Stx1b<tm1Tmis>/Stx1b<tm1Tmis> PMID:24587181
- Suco: Suco<Gt(KST050)Byg>/Suco<Gt(KST050)Byg> PMID:20440000
- sule: sule/sule
- Sulf2: Sulf2<Gt(XST155)Byg>/Sulf2<Gt(XST155)Byg> PMID:17116694; Sulf2<Gt(XST155)Byg>/Sulf2<+> PMID:17116694
- Sumf1: Sumf1<Gt(RST760)Byg>/Sumf1<Gt(RST760)Byg> PMID:17360554
- Surf1: Surf1<tm1Zev>/Surf1<tm1Zev> PMID:12566387
- Sv2a: Sv2a<tm1Baj>/Sv2a<tm1Baj> PMID:11483953
- Sv2b: Sv2b<tm1Baj>/Sv2b<tm1Baj> PMID:11483953
- Syngap1: Syngap1<tm1Rlh>/Syngap1<tm1Rlh> PMID:12598599; Syngap1<tm1Grnt>/Syngap1<tm1Grnt> PMID:15673435
- Sypl2: Sypl2<tm1Hta>/Sypl2<tm1Hta> PMID:10613905; Sypl2<tm1Hta>/Sypl2<+> PMID:10613905
- T: T<Tg(MT2A-Myc)137Misu>/T<Tg(MT2A-Myc)137Misu> PMID:10723731
- t: t<AE5>/t<AE5> PMID:1003081
- Tal1: Tal1<Hpt>/Tal1<+> PMID:1836514
- Taok2: Taok2<Tg(Tyr)2276AOve>/Taok2<Tg(Tyr)2276AOve>
- Tarbp2: Tarbp2<tm1.2Dzw>/Tarbp2<tm1.2Dzw> PMID:26029872
- Tasp1: Tasp1<tm1.1Jjdh>/Tasp1<tm1.1Jjdh> PMID:16951254
- Tbc1d4: Tbc1d4<tm1.1Arte>/Tbc1d4<tm1.1Arte> PMID:21195350
- Tbx10: Tbx10<Dc>/Tbx10<+> PMID:5297683
- Tbx15: Tbx15<tm1Akis>/Tbx15<tm1Akis> PMID:15652702; Tbx15<tm1Apr>/Tbx15<tm1Apr> PMID:14737183
- Tbx3: Tbx3<tm1Jcib>/Tbx3<tm1Jcib> PMID:17460765
- Tcf3: Tcf3<tm2Zhu>/Tcf3<tm2Zhu> PMID:19822014
- Tcirg1 (T cell, immune regulator 1, ATPase, H+ transporting, lysosomal V0 protein A3): Tcirg1<oc>/Tcirg1<oc> PMID:10709991; Tcirg1<tm1.2Ywd>/Tcirg1<tm1.2Ywd> PMID:19549681
- Tenm4: Tenm4<l7Rn3-4R>/Tenm4<l7Rn3-4R> PMID:10224267; Tenm4<Tg(Col2a1-Hspg2)2Yoya>/Tenm4<Tg(Col2a1-Hspg2)2Yoya> PMID:22915103
- Tent5a: Tent5a<m1Mhda>/Tent5a<m1Mhda> PMID:22527485
- Terc: Terc<tm1Rdp>/Terc<tm1Rdp> PMID:17360455
- Tet1: Tet1<tm1.1Jae>/Tet1<tm1.1Jae> PMID:21816367
- Tfam: Tfam<tm1.1Lrsn>/Tfam<tm1.1Lrsn> PMID:9500544
- Tfap2a: Tfap2a<tm1Will>/Tfap2a<tm1Will> PMID:8622766
- Tfap2c: Tfap2c<tm1.1Hsc>/Tfap2c<+> PMID:11940672
- Tg: Tg<m1Anu>/Tg<m1Anu> PMID:22724066; Tg<m3Btlr>/Tg<m3Btlr> PMID:33905568
- Tgfa: Tgfa<wa1-5J>/Tgfa<wa1-5J>
- Tgfb1: Tgfb1<tm1Jmu>/Tgfb1<tm1Jmu> PMID:17353357
- Tgif1: Tgif1<tm1Pah>/Tgif1<tm1Pah> PMID:16705179; Tgif1<tm1.1Caw>/Tgif1<tm1.1Caw> PMID:23459932
- Tgm1: Tgm1<tm1Kfyn>/Tgm1<tm1Kfyn> PMID:9448282
- Th: Th<tm1Rpa>/Th<tm1Rpa> PMID:7715703; Th<tm2Rpa>/Th<tm2Rpa> PMID:7715703; Th<tm1Srt>/Th<tm1Srt> PMID:10212311; 1 more
- Thap4: Thap4<em1Nvl>/Thap4<em1Nvl> PMID:38658415
- Thoc1: Thoc1<tm2Dwg>/Thoc1<tm2Dwg> PMID:17211872
- Thoc2: Thoc2<em1Gecz>/Y PMID:38331934
- Thpr: Thpr/Thpr<+>
- Thrb: Thrb<tm1.1Syc>/Thrb<tm1.1Syc> PMID:11069286
- tip (tippy): tip/tip PMID:25626522
- Tks: Tks/Tks<+>
- Tlr4 (toll-like receptor 4): Tlr4<Lps-d>/Tlr4<Lps-d> PMID:15208271
- Tmcc2: Tmcc2<em1Tar>/Tmcc2<em1Tar> PMID:35563652
- Tmco1: Tmco1<em1Smoc>/Tmco1<em1Smoc> PMID:27212239
- Tmeff2: Tmeff2<tm1Fawa>/Tmeff2<tm1Fawa> PMID:22828515
- tmgc28: tmgc28/tmgc28
- tmgc33: tmgc33/tmgc33
- tmgc34: tmgc34/tmgc34
- Tmie: Tmie<sr>/Tmie<sr> PMID:14027064
- Tmprss6: Tmprss6<msk>/Tmprss6<msk> PMID:18451267; Tmprss6<tm1Dgen>/Tmprss6<tm1Dgen> PMID:20200349
- Tnfaip3: Tnfaip3<tm1Ama>/Tnfaip3<tm1Ama> PMID:11009421
- Tnfrsf11a: Tnfrsf11a<del8>/Tnfrsf11a<del8> PMID:15355564; Tnfrsf11a<tm1Imx>/Tnfrsf11a<tm1Imx> PMID:10500098; Tnfrsf11a<tm1.1Sral>/Tnfrsf11a<tm1.1Sral> PMID:33724536
- Tnfrsf11b: Tnfrsf11b<tm1Wss>/Tnfrsf11b<tm1Wss> PMID:9573043
- Tnfsf11: Tnfsf11<gum>/Tnfsf11<gum> PMID:26234751
- Tnip1: Tnip1<Gt(E059E05)Wrst>/Tnip1<Gt(E059E05)Wrst> PMID:22011580
- Tnni2: Tnni2<tm1Sgao>/Tnni2<tm1Sgao> PMID:25340332; Tnni2<tm1Sgao>/Tnni2<+> PMID:25340332
- Tnnt3: Tnnt3<tm2a(KOMP)Wtsi>/Tnnt3<+> PMID:23775847
- Tnrc18: Tnrc18<em1Ggw>/Tnrc18<em1Ggw> PMID:37938770
- Top2b: Top2b<tm2.1Jcw>/Top2b<tm2.1Jcw> PMID:12773624
- Topors: Topors<Gt(DTM034)Byg>/Topors<Gt(DTM034)Byg> PMID:20429939
- tp: tp/tp
- Tph2 (tryptophan hydroxylase 2): Tph2<tm1Bdr>/Tph2<tm1Bdr> PMID:19520831
- Tpo: Tpo<R479C>/Tpo<R479C> PMID:16762971
- Traf2: Traf2<tm1Mak>/Traf2<tm1Mak> PMID:9390694
- Traf3: Traf3<tm1Bal>/Traf3<tm1Bal> PMID:8934568
- Traf6 (TNF receptor-associated factor 6): Traf6<tm1Jino>/Traf6<tm1Jino> PMID:10421844; Traf6<tm1Ywc>/Traf6<tm1Ywc> PMID:14499111
- Trex1 (three prime repair exonuclease 1): Trex1<em3Gpt>/Trex1<em3Gpt> PMID:36217001
- Trip13: Trip13<Gt(RRB047)Byg>/Trip13<Gt(RRB047)Byg> PMID:17696610
- Trp53: Trp53<tm1Brd>/Trp53<tm8Xu> PMID:20818388; Trp53<tm1.1Tldo>/Trp53<tm1.1Tldo> PMID:23770245
- Trp53bp1: Trp53bp1<tm1Jc>/Trp53bp1<tm1Jc> PMID:12640136
- Trp53bp2: Trp53bp2<tm1Xlu>/Trp53bp2<tm1Xlu> PMID:16702401
- Trp73: Trp73<tm1Fmc>/Trp73<tm1Fmc> PMID:10716451
- Trpc3: Trpc3<Mwk>/Trpc3<+> PMID:19351902
- Tshr: Tshr<hyt>/Tshr<hyt> PMID:11530227; Tshr<hyt>/Tshr<hyt> PMID:7209519
- Ttc8: Ttc8<tm1Reed>/Ttc8<tm1Reed> PMID:21646512
- Twist1: Twist1<Ska10>/Twist1<+>
- twit: twit/twit
- Twsg1: Twsg1<tm1Nosa>/Twsg1<tm1Nosa> PMID:12665593; Twsg1<tm1Ecan>/Twsg1<tm1Ecan> PMID:16934545; Twsg1<tm1.1Mboc>/Twsg1<tm1.1Mboc> PMID:15013800
- Tyrp1: Tyrp1<b-1FCHLc>/Tyrp1<b-1FCHLc>; Tyrp1<b>/Tyrp1<b-65H>
- Ubap2l (ubiquitin-associated protein 2-like): Ubap2l<TgTn(sb-cHS4,Tyr)2326F-3b2Ove>/Ubap2l<TgTn(sb-cHS4,Tyr)2326F-3b2Ove>
- Ubb: Ubb<tm1Rrk>/Ubb<tm1Rrk> PMID:18299572
- Ube2j1: Ube2j1<tm1.2Hpl>/Ube2j1<tm1.2Hpl> PMID:25320092
- Ube3b (ubiquitin protein ligase E3B): Ube3b<Gt(RRJ142)Byg>/Ube3b<Gt(RRJ142)Byg> PMID:23200864
- Uchl1: Uchl1<tm1Dgen>/Uchl1<tm1Dgen> PMID:39667488
- Ulk4: Ulk4<tm1Lex>/Ulk4<tm1Lex> PMID:21746835
- Unc5c: Unc5c<rcmTg(Tert)5Hwl>/Unc5c<rcmTg(Tert)5Hwl> PMID:14562603
- uns: uns/uns
- Usf2: Usf2<tm1Msw>/Usf2<tm1Msw> PMID:9520440
- Usp14 (ubiquitin specific peptidase 14): Usp14<ax-J>/Usp14<ax-J> PMID:5855800; Usp14<nmf375>/Usp14<nmf375>; Usp14<nmf375>/Usp14<nmf375> PMID:24358326
- Vac14: Vac14<ingls>/Vac14<ingls> PMID:19037259; Vac14<Gt(RRP155)Byg>/Vac14<ingls> PMID:19037259
- Vamp1: Vamp1<lew>/Vamp1<lew>
- Vax2 (ventral anterior homeobox 2): Vax2<tm1Grl>/Vax2<tm1Grl> PMID:11830578
- vc: vc/vc
- Vcp: Vcp<tm1Itl>/Vcp<tm1Itl> PMID:23029473
- Vdr: Vdr<tm1Ska>/Vdr<tm1Ska> PMID:15639181
- Vegfa (vascular endothelial growth factor A): Vegfa<tm2Pec>/Vegfa<tm2Pec> PMID:11381259
- Vgf: Vgf<tm1Srjs>/Vgf<tm1Srjs> PMID:18815270; Vgf<tm1Vlcg>/Vgf<tm1Vlcg> PMID:18815270
- Vgll4 (vestigial like family member 4): Vgll4<tm1b(EUCOMM)Hmgu>/Vgll4<tm1b(EUCOMM)Hmgu> PMID:30789911
- Vldlr: Vldlr<tm1Her>/Vldlr<tm1Her> PMID:7667310; Vldlr<rnv4>/Vldlr<rnv4>
- Vng: Vng/Vng<+>
- Vss: Vss/Vss<+>
- Wasf1: Wasf1<Gt(VICTR37)1Kwak>/Wasf1<Gt(VICTR37)1Kwak> PMID:12716942
- Wdr1: Wdr1<Gt(XN462)Byg>/Wdr1<rede> PMID:17515402
- Wdr4: Wdr4<em1Bcgen>/Wdr4<em1Bcgen> PMID:39255038
- Wfs1: Wfs1<tm1Koks>/Wfs1<tm1Koks> PMID:19041897; Wfs1<tm1Koks>/Wfs1<tm1Koks> PMID:19293327
- Whl: Whl/Whl<+> PMID:8821757
- Wnt2: Wnt2<tm1Bjw>/Wnt2<tm1Bjw> PMID:8951051
- Wnt5a: Wnt5a<tm1Amc>/Wnt5a<tm1Amc> PMID:19577771
- Wwox: Wwox<tm1Ria>/Wwox<tm1Ria> PMID:18487609
- Wwp2: Wwp2<Gt(HMA140)Byg>/Wwp2<Gt(HMA140)Byg> PMID:21170031
- Wwtr1: Wwtr1<tm1Benj>/Wwtr1<tm1Benj> PMID:17636028; Wwtr1<tm1Benj>/Wwtr1<tm1Benj>
- Xdh: Xdh<tm1Mrc>/Xdh<tm1Mrc> PMID:12502743; Xdh<tm1Fink>/Xdh<tm1Fink> PMID:19667249
- Xpnpep1: Xpnpep1<Gt(S22-1B1)Sor>/Xpnpep1<Gt(S22-1B1)Sor> PMID:23131567
- Xrcc5: Xrcc5<tm1Nus>/Xrcc5<tm1Nus> PMID:12531386
- Xrcc6: Xrcc6<tm1Fwa>/Xrcc6<tm1Fwa> PMID:9390689
- Xylt1: Xylt1<npo>/Xylt1<npo> PMID:24161523
- Ywhaz: Ywhaz<Gt(OST405390)Lex>/Ywhaz<Gt(OST405390)Lex> PMID:22124272; Ywhaz<Gt(OST432062)Lex>/Ywhaz<Gt(OST432062)Lex> PMID:22124272
- Zbtb20 (zinc finger and BTB domain containing 20): Zbtb20<tm1Stoy>/Zbtb20<tm1Stoy> PMID:22689450
- Zc3hc1: Zc3hc1<tm1.2Jduy>/Zc3hc1<tm1.2Jduy> PMID:22696294
- Zcchc8: Zcchc8<em1Sgao>/Zcchc8<em1Sgao> PMID:31747613
- Zdbf2: Zdbf2<em1Dhbh>/Zdbf2<+> PMID:27841881
- Zdhhc13: Zdhhc13<skc4>/Zdhhc13<skc4> PMID:20548961
- Zeb1: Zeb1<Tw>/Zeb1<+> PMID:10669096
- Zfhx3: Zfhx3<tm1.2Jtd>/Zfhx3<+> PMID:22644989
- Zfp36l2: Zfp36l2<tm2Pjb>/Zfp36l2<tm2Pjb> PMID:19633199
- Zfp384: Zfp384<tm1Tnk>/Zfp384<tm1Tnk> PMID:15189450
- Zfp385a: Zfp385a<tm1Ber>/Zfp385a<tm1Ber> PMID:11927637
- Zfp423: Zfp423<tm1.2Ngc>/Zfp423<tm1.2Ngc> PMID:16943432; Zfp423<tm1Reed>/Zfp423<tm1Reed> PMID:17521568; Zfp423<Gt(XB409)Byg>/Zfp423<Gt(XB409)Byg> PMID:17524391
- Zfp467 (zinc finger protein 467): Zfp467<tm1.1(KOMP)Vlcg>/Zfp467<tm1.1(KOMP)Vlcg> PMID:33359894
- Zfp469: Zfp469<em1Chms>/Zfp469<em1Chms> PMID:34368841
- Zfp521: Zfp521<tm1Nohk>/Zfp521<tm1Nohk> PMID:24676388
- Zfp871: Zfp871<tm1a(EUCOMM)Wtsi>/Zfp871<+> PMID:34257081
- Zfyve27: Zfyve27<tm1Kei>/Zfyve27<tm1Kei> PMID:33172474
- Zmpste24: Zmpste24<tm1Otin>/Zmpste24<tm1Otin> PMID:11923874
- Zmynd10: Zmynd10<tm1(KOMP)Wtsi>/Zmynd10<tm1(KOMP)Wtsi> PMID:29601588
- Zranb1: Zranb1<em1Shios>/Zranb1<em1Shios> PMID:36087511

Identifier: MP:0001265
Synonyms: decreased size; reduced body size; reduced size; runt; runted; runting
Parent terms: is a abnormal body size
Child terms with annotated genes: decreased body height (26); decreased body length (478); decreased body weight (1953); disproportionate dwarf (54); proportional dwarf (25); thin body (8)
